Organism: Mus musculus
Source: Gene Ontology annotations
Aspect: biological process
Evidence codes: IEA electronic annotation; ISO sequence orthology; ISS sequence or structural similarity

Genes annotated directly (3):
- Vcp (valosin containing protein): involved in, ISS; IEA; ISO
- Zfand1 (zinc finger, AN1-type domain 1): involved in, ISS; IEA; ISO
- Dhx36 (DEAH-box helicase 36): involved in, ISS; IEA; ISO

GO term: cellular response to arsenite ion
Any process that results in a change in state or activity of a cell (in terms of movement, secretion, enzyme production, gene expression, etc.) as a result of an arsenite ion stimulus.
Identifier: GO:1903843
Parent terms: is a cellular response to arsenic-containing substance; is a cellular response to oxygen-containing compound; is a response to arsenite ion
